regulation of developmental pigmentation
Rattus norvegicus, Gene Ontology annotations

Any process that modulates the frequency, rate or extent of the developmental process that results in the deposition of coloring matter in an organism.

Identifier: GO:0048070
Synonyms: regulation of pigmentation during development
Parent terms: is a regulation of pigmentation
Regulates: regulates developmental pigmentation
Child terms with annotated genes: regulation of eye pigmentation (2); negative regulation of developmental pigmentation (2); positive regulation of developmental pigmentation (8)
Aspect: biological process
Evidence codes: ISO sequence orthology

Genes annotated directly: acts upstream of or within, ISO (6):
- Adamts20 (ADAM metallopeptidase with thrombospondin type 1 motif, 20)
- Adamts9 (ADAM metallopeptidase with thrombospondin type 1 motif, 9)
- Bcl2 (BCL2, apoptosis regulator)
- Bcl2l11 (Bcl2-like 11)
- Edn3 (endothelin 3)
- Vps33a (VPS33A core subunit of CORVET and HOPS complexes)

Further genes annotated to more specific terms (8):
Bloc1s5, Ihh, Kitlg, Zeb2, Bax, Tpcn2, Bloc1s6, Spns2
